Disease: syndactyly
Species: Homo sapiens
Database: Rat Genome Database disease ontology annotations
Description: A synostosis that results in the fusion of two or more digits.
Identifier: DOID:11193
Synonyms: polysyndactyly; symphalangism; symphalangy; syndactylia; syndactylias; webbing of digits
Parent terms: is a synostosis; is a Congenital Limb Deformities
Child terms with annotated genes: brachydactyly-syndactyly syndrome (1); tarsal-carpal coalition syndrome (1); popliteal pterygium syndrome (3); Timothy syndrome (1); synpolydactyly (6); sclerosteosis (2); oculodentodigital dysplasia (2); cleft lip-palate-ectodermal dysplasia syndrome (1); periventricular nodular heterotopia 7 (1); orofacial cleft 7 (1); LADD syndrome (3); Fraser syndrome (17); Cenani-Lenz syndactyly syndrome (1); congenital heart defects, hamartomas of tongue, and polysyndactyly (1); syndactyly type 8 (1); syndactyly type 1 (2); syndactyly type 3 (1); syndactyly type 4 (2); syndactyly type 5 (2); syndactyly-telecanthus-anogenital and renal malformations syndrome (1); Filippi syndrome (1); acrocephalosyndactylia (9); Ectodermal Dysplasia-Syndactyly Syndrome (1); Autosomal Recessive Syndrome of Syndactyly, Undescended Testes and Central Nervous System Defects (1); Stapes Ankylosis with Broad Thumbs and Toes (1); Mesoaxial Synostotic Syndactyly with Phalangeal Reduction (1); Winter Shortland Temple Syndrome (1); Grange Syndrome (1)
Evidence codes: EXP inferred from experiment; IAGP association of genotype and phenotype; ISO sequence orthology

Genes annotated directly (39):
- L1CAM (L1 cell adhesion molecule): IAGP from ClinVar PMID:10797421
- AGGF1 (angiogenic factor with G-patch and FHA domains 1): IAGP from ClinVar PMID:25741868
- DLL3 (delta like canonical Notch ligand 3): IAGP from ClinVar; IAGP from ClinVar PMID:15717203; IAGP from ClinVar PMID:18485326; 2 more
- FBN2 (fibrillin 2): ISO PMID:11285249
- LRP2 (LDL receptor related protein 2): IAGP from ClinVar PMID:25741868
- FGFR2 (fibroblast growth factor receptor 2): IAGP from ClinVar PMID:10067911
- LRP4 (LDL receptor related protein 4): EXP from CTD PMID:16207730
- FGD1 (FYVE, RhoGEF and PH domain containing 1): IAGP from ClinVar PMID:25741868
- LTBP1 (latent transforming growth factor beta binding protein 1): IAGP from ClinVar PMID:25741868
- TP63 (tumor protein p63): IAGP from ClinVar PMID:10535733
- SALL1 (spalt like transcription factor 1): IAGP from ClinVar PMID:28492532
- RAB23 (RAB23, member RAS oncogene family): IAGP from ClinVar PMID:25741868
- HOXD13 (homeobox D13): EXP from CTD; IAGP from ClinVar PMID:22233338
- CIBAR1 (CBY1 interacting BAR domain containing 1): EXP from CTD PMID:30395363
- GDF5 (growth differentiation factor 5): ISO PMID:18984342
- NEDD4L (NEDD4 like E3 ubiquitin protein ligase): EXP from CTD PMID:27694961
- AGO4 (argonaute RISC component 4): IAGP from ClinVar PMID:25741868
- DYNC2H1 (dynein cytoplasmic 2 heavy chain 1): IAGP from ClinVar PMID:24183451
- MAN1B1 (mannosidase alpha class 1B member 1): IAGP from ClinVar PMID:28940310
- GRIN2B (glutamate ionotropic receptor NMDA type subunit 2B): IAGP from ClinVar PMID:25741868
- RAB19 (RAB19, member RAS oncogene family): IAGP from ClinVar PMID:25741868
- CDH20 (cadherin 20): IAGP from ClinVar PMID:25741868
- GLI3 (GLI family zinc finger 3): IAGP from ClinVar; IAGP PMID:25267529; IAGP from ClinVar PMID:25741868
- FZD4 (frizzled class receptor 4): EXP from CTD PMID:17103440
- PLAA (phospholipase A2 activating protein): IAGP from ClinVar PMID:16199547
- CHD7 (chromodomain helicase DNA binding protein 7): IAGP from ClinVar PMID:16763960
- AFF2 (ALF transcription elongation factor 2): IAGP from ClinVar PMID:25741868
- MED13L (mediator complex subunit 13L): IAGP from ClinVar PMID:25741868
- CELSR2 (cadherin EGF LAG seven-pass G-type receptor 2): IAGP from ClinVar PMID:27894351
- PHF6 (PHD finger protein 6): IAGP from ClinVar PMID:12415272
- IRF6 (interferon regulatory factor 6): IAGP PMID:12219090
- CREBBP (CREB binding lysine acetyltransferase): IAGP from ClinVar PMID:25741868
- PHIP (PHIP subunit of CUL4-Ring ligase complex): IAGP from ClinVar PMID:25741868
- OFD1 (OFD1 centriole and centriolar satellite protein): IAGP from ClinVar PMID:25741868
- TLK2 (tousled like kinase 2): IAGP from ClinVar PMID:25741868
- HMGA2 (high mobility group AT-hook 2): IAGP from ClinVar PMID:25741868
- ERI1 (exoribonuclease 1): IAGP from ClinVar PMID:25741868
- ARMC9 (armadillo repeat containing 9): IAGP from ClinVar PMID:17576681
- JAG2 (jagged canonical Notch ligand 2): EXP from CTD PMID:9531541

Genes annotated directly: IAGP from ClinVar (10):
- KMT2C (lysine methyltransferase 2C)
- SMC1A (structural maintenance of chromosomes 1A)
- NAA15 (N-alpha-acetyltransferase 15, NatA auxiliary subunit)
- TBX1 (T-box transcription factor 1)
- TRIO (trio Rho guanine nucleotide exchange factor)
- ACTB (actin beta)
- COL1A2 (collagen type I alpha 2 chain)
- TRIP12 (thyroid hormone receptor interactor 12)
- EP300 (EP300 lysine acetyltransferase)
- ARID1A (AT-rich interaction domain 1A)

Further genes annotated to more specific terms (49):
AIPL1, FGF16, CHUK, EVX2, CCNQ, YY1AP1, SMO, NHEJ1, BHLHA9, IFT70B, CACNA1C, WDPCP, BORCS6, SHH, FBLN1, TWIST1, NECTIN4, LSM10, COL11A2, BCLAF1, MEGF8, FREM1, NECTIN1, ZXDA, FRAS1,
RIPK4, LMBR1, BAG2, HOXD12, MED23, SOST, MPC1, FGF10, ODAD1, GJA1, FGFR1, LOC129998021, WDR81, FGFR3, IHH, ADAMTS14, TLCD3A, GRIP1, CKAP2L, NOG, GNB5, MYO18B, CHST11, FREM2
